Organism: Mus musculus
Source: MSigDB 2026.2.Mm, Mammalian Phenotype Ontology

Members (109):
Ace, Actn4, Adipoq, Ampd2, Aprt, Arfip2, Arhgap35, Arhgdia, Bbs10, Bcl2, Bdkrb2, Bicc1, Bmp7, C1galt1, C3, Ccni, Ccr2, Cd151, Cd2ap, Cd55, Cldn17, Clec2h, Clic5, Col17a1, Col18a1,
Col4a1, Col4a3, Col4a4, Col4a5, Cpb2, Crim1, Dcn, Ddr1, Emcn, Fam20c, Fas, Fat1, Fbln1, Foxc2, Fras1, Gdnf, Glis2, Glis3, Gne, Golm1, Gprc5a, Grm1, Gstk1, Gt(ROSA)26Sor, Hprt1,
Inpp5e, Invs, Itga1, Itga3, Itsn2, Kcnma1, Kirrel1, Lama5, Lamb2, Lamc1, Lep, Lepr, Lgr4, Lmx1b, Lrrc55, Mafb, Magi2, Mas1, Mitf, Mks1, Mpv17, Mxi1, Myh9, Myo1e, Myo9a,
Naglu, Nos3, Notch2, Nphp3, Nphs1, Nphs2, Pdgfrb, Pdss2, Pex13, Pik3c2a, Pja2, Pkd2, Pkhd1, Podxl, Ppt1, Ptgis, Ptpro, Rasgrp1, Ret, Rhpn1, Rrm2b, Sctr, Sgpl1, Stox1, Syk,
Tal1, Tcf21, Tnfaip2, Tns1, Umod, Uox, Wt1, Wtip, Wwtr1

Set: MP_ABNORMAL_RENAL_GLOMERULAR_CAPSULE_MORPHOLOGY
any structural anomaly of the expanded beginning of a nephron that contains the glomerulus
Exact source: MP:0002828
